# Taf9 (TATA-box binding protein associated factor 9)

Organism: Mus musculus
Source: TFLink, small- and large-scale evidence

Targets (1):
- Trp53 (transformation related protein 53)
